Compound: Bosutinib
Species: Homo sapiens
Database: DSigDB
Evidence: kinase inhibitor profiling, RBC panel

Targets (39):
- ABL1 (ABL proto-oncogene 1, non-receptor tyrosine kinase): 1.8% of control activity at 0.5uM
- ABL2 (ABL proto-oncogene 2, non-receptor tyrosine kinase): 2.19% of control activity at 0.5uM
- BMX (BMX non-receptor tyrosine kinase): 14.48% of control activity at 0.5uM
- BTK (Bruton tyrosine kinase): 5.69% of control activity at 0.5uM
- CSK (C-terminal Src kinase): 12.33% of control activity at 0.5uM
- CSNK1D (casein kinase 1 delta): 10.86% of control activity at 0.5uM
- CSNK1E (casein kinase 1 epsilon): 11.44% of control activity at 0.5uM
- EGFR (epidermal growth factor receptor): 3.84% of control activity at 0.5uM
- EPHA2 (EPH receptor A2): 9.58% of control activity at 0.5uM
- EPHA6 (EPH receptor A6): 4.38% of control activity at 0.5uM
- EPHA8 (EPH receptor A8): 10.52% of control activity at 0.5uM
- EPHB1 (EPH receptor B1): 11.8% of control activity at 0.5uM
- EPHB4 (EPH receptor B4): 12.48% of control activity at 0.5uM
- ERBB4 (erb-b2 receptor tyrosine kinase 4): 1.53% of control activity at 0.5uM
- FGR (FGR proto-oncogene, Src family tyrosine kinase): 11.49% of control activity at 0.5uM
- HCK (HCK proto-oncogene, Src family tyrosine kinase): 11.88% of control activity at 0.5uM
- LCK (LCK proto-oncogene, Src family tyrosine kinase): 1.88% of control activity at 0.5uM
- LYN (LYN proto-oncogene, Src family tyrosine kinase): 6.0% of control activity at 0.5uM; 2.13% of control activity at 0.5uM
- MAP2K2 (mitogen-activated protein kinase kinase 2): 8.43% of control activity at 0.5uM
- MAP3K11 (mitogen-activated protein kinase kinase kinase 11): 13.47% of control activity at 0.5uM
- MAP3K3 (mitogen-activated protein kinase kinase kinase 3): 11.8% of control activity at 0.5uM
- MAP4K2 (mitogen-activated protein kinase kinase kinase kinase 2): 3.16% of control activity at 0.5uM
- MAP4K4 (mitogen-activated protein kinase kinase kinase kinase 4): 1.03% of control activity at 0.5uM
- MAP4K5 (mitogen-activated protein kinase kinase kinase kinase 5): 1.72% of control activity at 0.5uM
- MINK1 (misshapen like kinase 1): 1.21% of control activity at 0.5uM
- NEK2 (NIMA related kinase 2): 8.56% of control activity at 0.5uM
- NUAK1 (NUAK family kinase 1): 11.43% of control activity at 0.5uM
- PAK1 (p21 (RAC1) activated kinase 1): 11.68% of control activity at 0.5uM
- PAK3 (p21 (RAC1) activated kinase 3): 9.9% of control activity at 0.5uM
- SIK2 (salt inducible kinase 2): 1.93% of control activity at 0.5uM
- SRC (SRC proto-oncogene, non-receptor tyrosine kinase): 6.05% of control activity at 0.5uM
- STK10 (serine/threonine kinase 10): 12.61% of control activity at 0.5uM
- STK24 (serine/threonine kinase 24): 11.02% of control activity at 0.5uM
- STK25 (serine/threonine kinase 25): 10.1% of control activity at 0.5uM
- STK26 (serine/threonine kinase 26): 5.9% of control activity at 0.5uM
- STK3 (serine/threonine kinase 3): 13.86% of control activity at 0.5uM
- STK4 (serine/threonine kinase 4): 7.4% of control activity at 0.5uM
- TNK2 (tyrosine kinase non receptor 2): 3.54% of control activity at 0.5uM
- YES1 (YES proto-oncogene 1, Src family tyrosine kinase): 7.29% of control activity at 0.5uM
